# ATAD2B

Organism: Homo sapiens
Source: Harmonizome dataset Pathway Commons Protein-Protein Interactions
Set type: interacting protein
Association: protein-protein associations from low-throughput or high-throughput protein-protein interaction data
Measurement: association by data aggregation

ATPase family, AAA domain containing 2B. The protein encoded by this gene belongs to the AAA ATPase family. This family member includes an N-terminal bromodomain. It has been found to be localized to the nucleus, partly to replication sites, consistent with a chromatin-related function. Alternative splicing of this gene results in multiple transcript variants. [provided by RefSeq, Jul 2014] (NCBI Entrez Gene Database, 54454)

Genes (2):
SIRT7, UBC

Link: http://www.ncbi.nlm.nih.gov/gene/54454
